Organism: Caenorhabditis elegans
Source: WormEnrichr library PPI Hubs BioGRID 2018
Set type: interaction partners of the named gene

Genes (11):
cpl-1, cyk-4, eef-1A.1, fau-1, hsp-3, let-767, memi-2, pkc-3, rpn-13, sup-17, ZK829.7

Set: rpn-2
